negative regulation of clathrin coat assembly
Rattus norvegicus, Gene Ontology annotations

Any process that stops, prevents or reduces the frequency, rate or extent of clathrin coat assembly.

Identifier: GO:1905444
Synonyms: down regulation of clathrin cage assembly; down regulation of clathrin coat assembly; down-regulation of clathrin cage assembly; down-regulation of clathrin coat assembly; downregulation of clathrin cage assembly; downregulation of clathrin coat assembly
Parent terms: is a negative regulation of protein-containing complex assembly; is a regulation of clathrin coat assembly
Regulates: negatively regulates clathrin coat assembly
Aspect: biological process
Evidence codes: IMP mutant phenotype

Genes annotated directly (1):
- Syt11 (synaptotagmin 11): involved in, IMP (part of negative regulation of clathrin-dependent endocytosis) PMID:26589353
